# ZNF75D (zinc finger protein 75D)

Organism: Homo sapiens
Source: ChEA3, ARCHS4 co-expression library
Content: the 300 genes whose expression follows the factor's most closely across public RNA-seq samples

Co-expressed genes (300):
RPS24P14, DOCK8, JAML, RBL2, APOBEC3G, ATP11B, DDX17, UTRN, TRANK1, GVINP1, DOCK11, DOCK2, SMCHD1, PRKCQ, IQGAP1, RNF169, LNPEP, PTPRC, SMG1, TXNIP, ATM, SSH2, LRRK2, PCNX1, BIRC6,
HIPK1, MCL1, MBNL1, SP1, IGF2R, MAP3K1, AKNA, SMG1P1, CCDC88C, SORL1, SLFN5, IKZF1, KDM7A, TAF1, WIPF1, TRIM60P10Y, IGHD1-1, IGHD1-14, IGHD1-20, IGHD1-26, IGHD1-7, IGHD1OR15-1A, IGHD1OR15-1B, IGHD2-21, IGHD4-11,
IGHD4-17, IGHD4-23, IGHD4-4, IGHD4OR15-4A, IGHD4OR15-4B, IGHD5-12, IGHD5-18, IGHD5-24, IGHD5-5, IGHD5OR15-5A, IGHD5OR15-5B, IGHD6-13, IGHD6-19, IGHD6-25, IGHD6-6, IGHD7-27, IGHVIII-22-2, TRBD1, TRDD1, TRDD2, TRDD3, NMTRS-TGA3-1, ELOCP4, SETX, IGHD3OR15-3A,
IGHD3OR15-3B, KRTAP5-14P, TSPY21P, ELOCP13, ADCY7, AHSA2P, YWHAEP2, CYTH1, MED13L, EMB, VPS13D, TSPY16P, SUN2, IGHD2OR15-2A, IGHD2OR15-2B, OGT, ETS1, RNF213, VPS13C, NCOA2, ARHGAP30, ELOCP9, KLF13, AHNAK, MTND3P3,
MACF1, CDY8P, CENPUP2, ZNF217, ARAP1, TLR4, RAB19, ZC3H11A, BTN3A1, DENND11, CTSS, PTPRJ, PTBP3, MTND3P20, EPB41, LCP1, SF3B1, ZDHHC20, ESYT2, MAP3K3, MCTP2, PREX1, PSD4, SPG11, USP34,
USP32, MARF1, ELOCP10, ELOCP34, TLR8, AKAP13, NOTCH2, FGL2, RESF1, RASSF2, BLTP1, CARD8, NIBAN1, NLRC3, OSBPL8, POLR2F, AFF1, NDUFS5, DMXL1, NBEAL2, STAT6, IGKV2D-36, TNFRSF9, DPYD, NUFIP2,
IL7R, TRIP12, ARFGEF1, FYB1, PDE7A, STK4, KHNYN, APAF1, FLI1, NAIP, LYST, RASSF3, ARHGAP45, JKAMPP1, PIK3CD, CFLAR, STK10, ARHGEF1, NR2C2, HERC1, TRIM22, WDR26, CRIPTOP1, CAB39, USP9YP24,
CYBB, ELOB, NIN, RBM33, SLC12A6, VPS13A, PLCL2, ROMO1, GIMAP8, MED13, BRK1P2, ISY1-RAB43, MEGF9, ACAP2, CUTA, CR1, SMCR8, ITGA4, TMEM63A, TBC1D2B, PLCB2, MPEG1, SLC6A6, DICER1, NDUFA13,
PICALM, ZBTB40, PTAR1, XAGE2, PLXNC1, EIF4B, TLR1, ZBTB34, JADE2, IL6R, DENND3, XPO6, IGHVII-67-1, ARHGAP27, FRYL, PHYKPL, ARHGEF6, LTA4H, NAMPT, MNDA, ELK4, NLRC4, INPP4A, KMT2C, GRK2,
DDX60L, SNX18, RIPOR2, LRBA, NME1, MTMR10, KDM2A, ADAR, TPT1, OR52P2P, NCF2, PECAM1, MLLT6, MXD1, VNN2, ITGAL, STAT5B, EPS15, ZZEF1, NSD1, SPOPL, ERAP1, TIMM8B, VPS13B, EVI2B,
MKRN1, APOL6, ATP5MC1, SYNE2, FMNL1, MON2, FAM78A, NCOA3, ANAPC11, COX6B1, TMC8, ATG2B, CORO1A, ERBIN, ABCA7, DCAF8, EHBP1L1, FAM199X, PIK3CG, GPBP1L1, WDFY3, BRINP2, GIT2, SMARCE1P4, CCR2,
DOCK10, SNRPD1, POLR2L, ELOCP17, SAMD9L, NDUFA6, EDEM1, RBMY2UP, UBE2V1P7, CTDSP2, SNRPD2, TMEM131, SNX1, TNKS2, FKBP15, ASXL2, COX4I1, TET2, POLR2I, PARP14, GMIP, ELF4, FAM53B, SMG1P3, GPRIN3
